Kinase: ITK (IL2 inducible T cell kinase)
Organism: Homo sapiens
Source: PTMsigDB
Category: kinase substrate sites curated by PhosphoSitePlus

Substrates and sites (10):
- BMX (BMX non-receptor tyrosine kinase): Y216
- BTK (Bruton tyrosine kinase): Y223
- DEF6 (DEF6 guanine nucleotide exchange factor): Y222; Y210
- GRAP2 (GRB2 related adaptor protein 2): Y45
- HAVCR2 (hepatitis A virus cellular receptor 2): Y265
- ITK (IL2 inducible T cell kinase): Y180
- LCP2 (lymphocyte cytosolic protein 2): Y173
- PLCG1 (phospholipase C gamma 1): Y783
- SIGLEC10 (sialic acid binding Ig like lectin 10): Y597; Y667
- TEC (tec protein tyrosine kinase): Y206
